Organism: Homo sapiens
Source: Enrichr library BioPlex 2017
Set type: proteins that physically interact with the named protein or belong to its complex
Resource: http://bioplex.hms.harvard.edu/

Genes (10):
- AARSD1 (alanyl-tRNA synthetase domain containing 1)
- ABI2 (abl interactor 2)
- BORCS6 (BLOC-1 related complex subunit 6)
- CCDC102B (coiled-coil domain containing 102B)
- COG6 (component of oligomeric golgi complex 6)
- FYCO1 (FYVE and coiled-coil domain autophagy adaptor 1)
- SCOC (short coiled-coil protein)
- SYCE3 (synaptonemal complex central element protein 3)
- TCEAL1 (transcription elongation factor A like 1)
- ZC3HC1 (zinc finger C3HC-type containing 1)

Set: SASS6
